Relations of Homo sapiens TSPAN2 in curated interaction databases, through Pathway Commons

TSPAN2 interacts with ABCB10 (BioGRID) [PMID 33961781]; ABHD16A (IntAct/BioGRID) [PMID 32296183]; ALG11 (BioGRID) [PMID 33961781]; ARF6 (IntAct/BioGRID) [PMID 28514442]; ARL6IP5 (IntAct/BioGRID) [PMID 28514442, 33961781]; ATN1 (IntAct) [PMID 32814053]; ATP1B4 (IntAct/BioGRID) [PMID 32296183]; BSCL2 (IntAct/BioGRID) [PMID 32296183, 33961781]; CD151 (BioGRID) [PMID 33961781]; CD63 (IntAct/BioGRID) [PMID 28514442, 33961781]; CD79A (IntAct/BioGRID) [PMID 32296183]; CD9 (BioGRID) [PMID 33961781]; CLDN5 (IntAct/BioGRID) [PMID 32296183]; CLEC14A (IntAct/BioGRID) [PMID 32296183]; CREB3 (IntAct/BioGRID) [PMID 21516116, 31515488]; CREB3L1 (IntAct/BioGRID) [PMID 32296183]; CRYAA (IntAct) [PMID 32814053]; DAGLB (IntAct/BioGRID) [PMID 28514442, 33961781]; DCBLD2 (IntAct/BioGRID) [PMID 32296183]; F13A1 (IntAct) [PMID 32814053]; FAM167A (BioGRID) [PMID 33961781]; FAM209A (IntAct/BioGRID) [PMID 32296183]; FAM241A (IntAct/BioGRID) [PMID 28514442, 33961781]; FAM241B (BioGRID) [PMID 33961781]; FGFR3 (IntAct) [PMID 32814053].
TSPAN2 interacts with FKBP1A (IntAct) [PMID 32814053]; FKBP7 (IntAct/BioGRID) [PMID 32296183]; FOS (IntAct/BioGRID) [PMID 21988832]; GRB2 (IntAct/BioGRID) [PMID 25814554]; GSN (IntAct) [PMID 32814053]; HSDL1 (IntAct/BioGRID) [PMID 28514442, 33961781]; HSPA2 (IntAct) [PMID 32814053]; IFITM3 (BioGRID) [PMID 33961781]; IFNGR2 (IntAct/BioGRID) [PMID 32296183]; KDELR3 (IntAct/BioGRID) [PMID 32296183, 33961781]; KDSR (BioGRID) [PMID 33961781]; KLF11 (IntAct) [PMID 32814053]; KLK6 (IntAct) [PMID 32814053]; LCLAT1 (IntAct/BioGRID) [PMID 28514442]; LEPROTL1 (IntAct/BioGRID) [PMID 32296183]; LGALS3 (IntAct/BioGRID) [PMID 28514442, 33961781]; LMNA (BioGRID) [PMID 24623722]; LPCAT3 (IntAct/BioGRID) [PMID 28514442]; MFF (IntAct/BioGRID) [PMID 32296183]; MGST3 (IntAct/BioGRID) [PMID 32296183]; MTCH1 (IntAct/BioGRID) [PMID 28514442, 33961781]; NUP58 (IntAct) [PMID 32814053]; PGRMC2 (IntAct/BioGRID) [PMID 32296183]; PIEZO1 (BioGRID) [PMID 33961781]; PIK3R3 (IntAct/BioGRID) [PMID 25814554].
TSPAN2 interacts with PTGFRN (IntAct/BioGRID) [PMID 28514442, 33961781]; RAB35 (BioGRID) [PMID 33961781]; RABGAP1L (IntAct/BioGRID) [PMID 25814554]; REEP4 (IntAct/BioGRID) [PMID 32296183]; REEP5 (BioGRID) [PMID 33961781]; REEP6 (IntAct/BioGRID) [PMID 28514442, 33961781]; RNF19B (IntAct/BioGRID) [PMID 32296183]; SCN3B (IntAct/BioGRID) [PMID 32296183]; SIGMAR1 (BioGRID) [PMID 33961781]; SLC10A6 (IntAct/BioGRID) [PMID 32296183]; SLC30A8 (IntAct/BioGRID) [PMID 32296183]; SLC35C2 (IntAct/BioGRID) [PMID 32296183]; SNX13 (IntAct/BioGRID) [PMID 28514442, 33961781]; SNX14 (IntAct/BioGRID) [PMID 28514442, 33961781]; TMED1 (BioGRID) [PMID 33961781]; TMEM130 (IntAct/BioGRID) [PMID 32296183]; TMEM14B (IntAct/BioGRID) [PMID 32296183]; TMEM31 (BioGRID) [PMID 32296183]; TMX2 (IntAct/BioGRID) [PMID 32296183]; TPP1 (BioGRID) [PMID 33961781]; TSPAN15 (IntAct/BioGRID) [PMID 28514442, 33961781]; TSPAN3 (IntAct/BioGRID) [PMID 28514442, 33961781]; TSPAN31 (IntAct/BioGRID) [PMID 32296183]; TTYH3 (BioGRID) [PMID 33961781]; UBQLN1 (IntAct) [PMID 32814053].
TSPAN2 interacts with VKORC1L1 (BioGRID) [PMID 33961781]; VSIR (IntAct/BioGRID) [PMID 32296183]; ZDHHC6 (IntAct/BioGRID) [PMID 28514442, 33961781]; ZFYVE27 (IntAct/BioGRID) [PMID 32296183].